# cellular response to xenobiotic stimulus (GO:0071466)

Organism: Mus musculus
Source: miEAA, GO Annotations indirect mature

microRNAs (122):
- mmu-miR-3090-3p
- mmu-miR-9-5p
- mmu-miR-1897-5p
- mmu-miR-328-3p
- mmu-miR-709
- mmu-miR-1953
- mmu-miR-137-3p
- mmu-miR-743b-3p
- mmu-miR-466b-3p
- mmu-miR-3069-3p
- mmu-miR-599
- mmu-miR-758-3p
- mmu-miR-106b-5p
- mmu-miR-3100-5p
- mmu-miR-466m-3p
- mmu-miR-342-3p
- mmu-miR-296-3p
- mmu-miR-3473c
- mmu-miR-125b-2-3p
- mmu-miR-466h-3p
- mmu-miR-451a
- mmu-miR-20b-5p
- mmu-miR-363-3p
- mmu-miR-466e-3p
- mmu-miR-5116
- mmu-miR-377-3p
- mmu-miR-340-5p
- mmu-miR-5125
- mmu-miR-128-3p
- mmu-miR-3065-5p
- mmu-miR-92a-3p
- mmu-miR-362-3p
- mmu-miR-301b-3p
- mmu-miR-463-3p
- mmu-miR-30e-5p
- mmu-miR-181b-5p
- mmu-miR-5113
- mmu-miR-25-3p
- mmu-miR-384-5p
- mmu-miR-345-3p
- mmu-miR-466d-3p
- mmu-miR-466p-3p
- mmu-miR-466a-3p
- mmu-miR-495-3p
- mmu-let-7c-5p
- mmu-miR-466o-3p
- mmu-miR-26a-5p
- mmu-miR-466c-3p
- mmu-miR-367-3p
- mmu-miR-32-5p
- mmu-miR-3082-5p
- mmu-miR-3095-5p
- mmu-miR-3057-3p
- mmu-miR-703
- mmu-miR-1b-5p
- mmu-miR-146a-5p
- mmu-miR-466q
- mmu-let-7b-5p
- mmu-miR-10b-5p
- mmu-miR-384-3p
- mmu-miR-320-3p
- mmu-miR-325-3p
- mmu-miR-1943-5p
- mmu-miR-30a-5p
- mmu-miR-449a-5p
- mmu-miR-324-3p
- mmu-miR-1894-3p
- mmu-miR-93-5p
- mmu-miR-344d-3p
- mmu-miR-298-5p
- mmu-miR-327
- mmu-miR-693-3p
- mmu-miR-365-3p
- mmu-miR-717
- mmu-miR-412-3p
- mmu-miR-5101
- mmu-miR-329-3p
- mmu-miR-122-5p
- mmu-miR-24-3p
- mmu-miR-106a-5p
- mmu-miR-344e-3p
- mmu-miR-486b-5p
- mmu-miR-136-5p
- mmu-miR-743a-3p
- mmu-miR-1931
- mmu-miR-410-3p
- mmu-miR-30b-5p
- mmu-miR-486a-5p
- mmu-miR-124-3p
- mmu-miR-466i-3p
- mmu-miR-27b-3p
- mmu-miR-10a-5p
- mmu-miR-335-3p
- mmu-miR-297b-3p
- mmu-miR-1983
- mmu-miR-1192
- mmu-miR-223-3p
- mmu-miR-30c-5p
- mmu-miR-362-5p
- mmu-miR-20a-5p
- mmu-miR-669d-5p
- mmu-miR-2183
- mmu-miR-376a-3p
- mmu-miR-742-3p
- mmu-miR-30d-5p
- mmu-miR-1970
- mmu-miR-96-5p
- mmu-miR-467g
- mmu-miR-466f-3p
- mmu-miR-3470b
- mmu-miR-1958
- mmu-miR-331-3p
- mmu-miR-181a-5p
- mmu-miR-875-3p
- mmu-miR-450b-3p
- mmu-miR-149-5p
- mmu-miR-224-5p
- mmu-miR-541-5p
- mmu-miR-92b-3p
- mmu-miR-17-5p
- mmu-miR-335-5p
- mmu-miR-425-5p
